Organism: Mus musculus
Source: Enrichr library Allen Brain Atlas 10x scRNA 2021
Set type: marker genes of a cell type
Resource: https://portal.brain-map.org/

Up-regulated or higher (9):
- Extl3 (exostosin-like glycosyltransferase 3)
- Ddrgk1 (DDRGK domain containing 1)
- Dnajc21 (DnaJ heat shock protein family (Hsp40) member C21)
- Kcnh5 (potassium voltage-gated channel, subfamily H (eag-related), member 5)
- Osbp2 (oxysterol binding protein 2)
- Cux1 (cut-like homeobox 1)
- Pdp1 (pyruvate dehydrogenase phosphatase catalytic subunit 1)
- Tmem145 (transmembrane protein 145)
- Pde7b (phosphodiesterase 7B)

Down-regulated or lower (43):
Tenm1, Chd3, Rps26, Rpl35rt, Sumf1, Ncs1, Pak3, Timp2, Gm9493, Rps18-ps5, mt-Nd4, Rpl22l1, Rpl36, Canx, Rps20, mt-Nd3, Rpl37a, Prkn, Gnl3l, Taf1c, Gria3, Pgrmc1, Arih1, Nfib, Ly6h,
Snx10, Pnma8b, Ina, Robo1, Peg3, mt-Co3, Zcchc18, Disp2, Scoc, Araf, Chl1, mt-Cytb, Enah, Hcn1, Pcdh17, G3bp2, Rpl28, Hnrnpa1

Gene set: Mouse 188 L4/5 IT CTX
